Transcription factor: HIF3A (hypoxia inducible factor 3 subunit alpha)
Species: Homo sapiens
Database: ChEA3 tissue library, hematopoietic
Content: genes co-expressed with the factor in samples of this tissue

Co-expressed genes (300):
SPATA4, MIXL1, CACNA1A, AC006509.7, LRTM1, SHOX, CAMK2B, PEX26, SLC60A2P1, HNRNPA1P54, MYO10, GABBR2, CTB-147N14.7, RP11-529J17.5, IGHVII-62-1, RP11-17E15.1, FXYD6P3, RP11-627K11.5, AC087651.1, AC005042.1, AC006499.9, AC007322.5, AC008622.1, AC008641.1, AC011380.1,
AC012363.1, AC016734.1, AC018902.1, AC022210.1, AC026449.1, AC055866.1, AC069499.1, AC073130.2, AC091304.1, AC098784.1, AC104581.1, AC105009.1, AC126407.1, AL049872.1, AL138751.1, AL158839.1, AL356135.1, AP001888.1, CR759815.1, CR847794.1, CT476828.15, CT476828.7, CT476828.8, CTD-2031P19.4, GU182354.5,
GU182358.3, HCG19P, IGHD1-1, IGHD1-14, IGHD1-20, IGHD1-26, IGHD1-7, IGHD1OR15-1A, IGHD1OR15-1B, IGHD2-21, IGHD4-11, IGHD4-17, IGHD4-23, IGHD4-4, IGHD4OR15-4A, IGHD4OR15-4B, IGHD5-12, IGHD5-18, IGHD5-24, IGHD5-5, IGHD5OR15-5A, IGHD5OR15-5B, IGHD6-13, IGHD6-19, IGHD6-25,
IGHD6-6, IGHD7-27, IGHV1OR16-2, IGHVIII-22-2, KRT18P53, NMTRS-TGA3-1, RP1-66C13.2, RP11-145M9.2, RP11-157B13.10, RP11-23E10.5, RP11-324E6.8, RP11-395E19.5, RP11-432M8.4, RP11-435I10.6, RP11-467N20.8, RP11-552E4.4, RP6-166C19.17, RP6-166C19.18, RP6-166C19.20, RP6-166C19.23, RPL41P5, TRBD1, TRDD1, TRDD2, TRDD3,
TSPY16P, USP9YP22, USP9YP24, WI2-1043J20.1, GS1-388B5.8, TSPY21P, RP11-483E23.12, RP11-536P16.11, CH17-184J24.5, AC087499.8, RP11-105L10.1, AC063956.1, AC063956.2, RP5-1193P9.2, RP11-507A3.1, CT47A6, CTD-2057D4.2, RP13-177J6.1, RP13-177J6.2, TRAPPC2P9, ELOCP13, RP1-37N7.7, CTD-2579N5.4, AC006335.10, AC009947.2,
RP11-42I10.3, TSPY18P, TSPY19P, RP11-485B17.12, CYP3A137P, DUX4L12, CH17-223I5.7, KRTAP9-11P, GU182354.3, AC010154.2, RP11-153F5.2, AL135842.1, RP4-608O15.3, RP11-790L1.3, KRTAP5-14P, RP11-1236K1.11, AP000351.4, RP11-492L8.1, KSR1P1, PRAMEF28P, RP11-564H18.1, RP1-202I21.3, RPS27AP14, RP11-568A7.1, RP6-166C19.12,
RP6-166C19.13, RP6-166C19.15, RP6-166C19.16, RP6-166C19.19, RP6-166C19.21, REXO1L4P, RP11-373F14.2, RP11-932O9.3, AC137527.2, RP5-1014O16.9, RP4-569D19.5, SLC25A1P2, RP1-232L24.5, RP11-160K17.1, GU182353.5, NABP1, RP11-1437A8.7, RP11-23E10.7, PLA2G12AP2, ELOCP5, TTC28, RP11-167H9.1, RP11-657G5.2, GU182355.5, RP1-138A5.2,
ELOCP4, AGPAT5P1, RP11-726G23.8, RP5-901A4.5, CTD-2194M22.1, RP11-700E23.3, AC007557.5, OR9G2P, RP11-144A16.4, USP9YP8, RP1-209B9.2, RP1-107N3.2, RP11-75A5.1, GU182352.6, AC004386.3, RP11-521D12.4, RP11-450H5.4, RP11-475F14.1, AC007274.5, RP11-468N14.8, RP11-14J16.1, CTC-457E21.7, ELOCP17, RP3-393B19.1, RP11-148O7.2,
AC009518.3, MTCO3P46, TSPY24P, TRIM60P10Y, RP13-359K18.1, RBM22P7, AC006445.1, RP11-121C1.1, RP4-667H12.4, TAAR7P, RP11-37O16.8, RP11-468N14.7, RCC2P2, CELF4, MTND5P22, WBP1LP5, IGHVIII-25-1, CRPP1, HMGN1P34, MRPS17P3, AC009121.1, HLA-DQB3, RP11-510N19.3, CTD-2331H12.9, ELOCP11,
ELOCP16, RP11-484M3.5, ELOCP10, ELOCP34, AC007274.2, RP5-1021I20.7, DEFB117, AL133475.1, HLA-N, RP11-366N18.2, MTND1P1, IGHD2OR15-2A, IGHD2OR15-2B, CH17-184J24.3, CH17-184J24.4, CH17-220P3.1, CH17-220P3.2, CH17-220P3.3, IGKV3-34, RP13-34L8.8, HSPE1P24, GS1-388B5.6, RP11-295P22.3, PCDHB1, REXO1L9P,
MEF2AP1, OPRD1, RP11-380I20.2, RP11-113I24.1, RP11-1437A8.2, ARL5AP1, RP13-93L13.2, GAPDHP53, AC073465.2, RP11-147B8.3, RP11-370P15.1, RP11-575N15.1, RP11-163O19.3, REXO1L5P, NCMAP, MTND4LP3, OR5AQ1P, BTBD9, RP4-655L22.5, RP11-468N14.3, RP3-380C13.2, RP1-302D9.5, FGFR3P1, ZNF688, OR7A18P,
RP4-562D20.2, KRTAP20-1, RP11-232A1.2, RP11-80F22.16, RBMY2XP, AC053503.2, AC010655.1, RP1-300I2.3, NDUFA5P7, LCE3B, CTA-21C21.1, RP11-1J4.1, MRPS16P3, RP11-598F17.2, CYP2C59P, RP11-114H7.3, ZYXP1, TEX28P1, TEX28P2, LLNLF-136C3.1, RP11-80N2.2, RP11-317O24.3, RP5-1068H6.1, IGHVIII-5-1, GS1-466O4.3
